GO term: H4/H2A histone acetyltransferase complex
Species: Gallus gallus
Database: Gene Ontology annotations
Description: A multisubunit complex that catalyzes the acetylation of histones H4 and H2A.
Identifier: GO:0043189
Synonyms: H4/H2A HAT complex
Parent terms: is a H4 histone acetyltransferase complex
Child terms with annotated genes: NuA4 histone acetyltransferase complex (20)
Aspect: cellular component
Evidence codes: IEA electronic annotation

Genes annotated directly (1):
- MRGBP (MRG domain binding protein): part of, IEA

Further genes annotated to more specific terms (19):
- YEATS4 (YEATS domain containing 4)
- YEATS2 (YEATS domain containing 2)
- MORF4L1 (mortality factor 4 like 1)
- TRRAP (transformation/transcription domain associated protein)
- ACTG1 (actin gamma 1)
- EP400 (E1A binding protein p400)
- ACTB (actin, beta)
- ACTL6A (actin like 6A)
- A0A8V0X885
- EPC1 (enhancer of polycomb homolog 1)
- A0A8V0X4Y2
- EPC2 (enhancer of polycomb homolog 2)
- ING3 (inhibitor of growth family member 3)
- BRD8 (bromodomain containing 8)
- MEAF6 (MYST/Esa1-associated factor 6)
- DMAP1 (DNA methyltransferase 1 associated protein 1)
- A0A8V0YPU1
- ACTG1L (actin gamma 1 like)
- VPS72 (vacuolar protein sorting 72 homolog)
